Organism: Mus musculus
Source: PathWhiz, Enrichment Map gene sets
Note: members projected from human orthologs

Genes (10):
Atp1b1 Atp1b2 Treh Atp1b3 Atp1a1 Atp1a2 Slc2a2 Gck Slc5a1 Atp1a3

Pathway: Trehalose Degradation
Identifier: PW000169
